# epithelial to mesenchymal transition involved in endocardial cushion formation (GO:0003198)

Organism: Mus musculus
Source: miEAA, GO Annotations indirect mature

microRNAs (41):
mmu-miR-34c-5p mmu-miR-20a-5p mmu-miR-134-5p mmu-miR-329-3p mmu-miR-615-5p mmu-miR-122-5p mmu-miR-451a mmu-miR-362-3p mmu-miR-712-5p mmu-miR-15a-5p mmu-miR-684 mmu-miR-124-3p mmu-miR-466d-5p mmu-miR-466i-5p mmu-miR-106b-5p mmu-miR-466k mmu-miR-380-3p mmu-miR-125b-5p mmu-miR-30c-5p mmu-miR-146a-5p mmu-miR-133a-5p mmu-miR-17-5p mmu-miR-23b-3p mmu-miR-124-5p mmu-miR-26a-5p
mmu-miR-30a-5p mmu-miR-410-3p mmu-miR-1912-3p mmu-miR-344e-3p mmu-miR-146b-5p mmu-miR-466i-3p mmu-miR-27b-3p mmu-miR-344d-3p mmu-miR-146a-3p mmu-miR-324-3p mmu-miR-139-5p mmu-miR-24-3p mmu-miR-466l-5p mmu-miR-34a-3p mmu-miR-181a-5p mmu-miR-34a-5p
